Organism: Aspergillus nidulans FGSC A4
Source: Gene Ontology annotations
Aspect: molecular function
Evidence codes: IBA biological aspect of ancestor

Genes annotated directly (1):
- ANIA_00443 (zinc-dependent alcohol dehydrogenase family protein): enables, IBA

GO term: L-threonine 3-dehydrogenase activity
Catalysis of the reaction: L-threonine + NAD+ = (2S)-2-amino-3-oxobutanoate + NADH + H+.
Identifier: GO:0008743
Parent terms: is a oxidoreductase activity, acting on the CH-OH group of donors, NAD or NADP as acceptor
